Abnormal caudate nucleus morphology
Homo sapiens, DisGeNET, all sources

UMLS: C4025711
Class: Anatomical Abnormality

Score 0.1 to 0.3 (9):
NDUFB8 NDUFS2 PDHA1 SURF1 SCO2 ATP13A2 NDUFAF3 COASY TUBB2B
